Kinase: PIP5K1C (phosphatidylinositol-4-phosphate 5-kinase type 1 gamma)
Species: Homo sapiens
Database: KEA3, mentha library
Content: binding partners from mentha

Interacting proteins (17):
- VDAC1 (voltage dependent anion channel 1)
- PIP5K1A (phosphatidylinositol-4-phosphate 5-kinase type 1 alpha)
- MOV10 (Mov10 RNA helicase)
- ARF6 (ARF GTPase 6)
- AP2B1 (adaptor related protein complex 2 subunit beta 1)
- SOAT1 (sterol O-acyltransferase 1)
- TLN2 (talin 2)
- LAPTM4B (lysosomal protein transmembrane 4 beta)
- CDH1 (cadherin 1)
- ITGB1 (integrin subunit beta 1)
- TLN1 (talin 1)
- NEDD4 (NEDD4 E3 ubiquitin protein ligase)
- SNX5 (sorting nexin 5)
- AP2A2 (adaptor related protein complex 2 subunit alpha 2)
- RABGGTB (Rab geranylgeranyltransferase subunit beta)
- PIP5KL1 (phosphatidylinositol-4-phosphate 5-kinase like 1)
- IQGAP1 (IQ motif containing GTPase activating protein 1)
